Compound: WAY-624940
Species: Homo sapiens
Database: Probes & Drugs

Targets (5):
- ALDH1A1 (aldehyde dehydrogenase 1 family member A1): biochemical pActivity 4.45
- KDM4E (lysine demethylase 4E): biochemical pActivity 4.4
- TSHR (thyroid stimulating hormone receptor): biochemical pActivity 4.5
- FTL (ferritin light chain): biochemical pActivity 4.3
- HSD17B10 (hydroxysteroid 17-beta dehydrogenase 10): biochemical pActivity 4.4
